# Immature NK T cell - Thoracic Thymus

Organism: Homo sapiens
Source: Enrichr library HuBMAP ASCTplusB augmented 2022
Set type: marker genes of a cell type
Resource: https://hubmapconsortium.github.io/ccf-asct-reporter/

Genes (104):
ADAMTS7P1, ADGRE1, AOAH, ARB2BP, CCL4, CCL5, CCR12P, CD2, CD28, CD3D, CD7, CD8A, CEBPE, CHRM3, CHRNB3, CLDN1, CPA5, CRTAM, CST7, CTLA4, DENND2D, DIPK1C, DRC11, EDAR, FAAH2,
FBLN7, FCER1G, FCRL6, FGFBP2, GIMAP1, GIMAP4, GNG4, GNLY, GP5, GPR15, GPR171, GZMA, GZMB, GZMK, GZMM, HCST, HPCAL4, HPGD, IL12RB2, IL18RAP, IL2RB, IL32, ITM2C, JAML, KLRB1,
KLRC2, KLRC3, KLRC4, KLRG1, KRT2, KRT72, KRT73, LAG3, LAYN, LRRN3, LYPD3, MAN1C1, MAOB, MEOX1, MPZL2, NDNF, NELL2, NKG7, OLFM2, PDCD1, PGLYRP2, PLEKHB1, PRF1, PRL, PTGDR,
RAB19, RP11-277P12.6, RP11-799D4.1, S100B, SAMD3, SH2D2A, SIRPB3P, SIRPG, SOX8, SYTL2, TCEA3, TIGIT, TKTL1, TNFRSF25, TNFSF14, TPRG1, TRAV10, TRAV14DV4, TRAV19, TRAV29DV5, TRAV3, TYROBP, UNC45B, VSIG4, WNT1,
XCL1, XCL2, ZCCHC12, ZNF683
